resistance to chemicals: decreased (phosphonoacetic acid)
Saccharomyces cerevisiae S288C, Saccharomyces Genome Database phenotype annotations

Parent terms: is a resistance to chemicals: decreased

Genes whose perturbation gives this phenotype (1):
- POL3 (DNA-directed DNA polymerase delta POL3): unspecified, classical genetics, accumulate as large-budded (dumbbell shaped) cells, with undivided nucleus PMID:15802517; unspecified, classical genetics, viability unchanged at this concentration, but there is at 4 mg/ml PMID:15802517
